Organism: Rattus norvegicus
Source: miEAA, miRWalk Pathways mature

microRNAs (13):
- rno-miR-1-3p
- rno-miR-30c-5p
- rno-miR-24-3p
- rno-miR-30e-5p
- rno-miR-30d-5p
- rno-miR-15b-5p
- rno-miR-132-3p
- rno-miR-181a-5p
- rno-miR-499-5p
- rno-miR-30b-5p
- rno-miR-133a-3p
- rno-miR-16-5p
- rno-miR-30a-5p

microRNA set: rno05014 Amyotrophic lateral sclerosis ALS
